Organism: Homo sapiens
Source: Harmonizome dataset NURSA Protein-Protein Interactions
Set type: interacting protein
Association: protein-protein associations by co-occurrence of proteins in complexes recovered using IP-MS
Measurement: protein complex by immuno-precipitation followed by mass spectrometry

Genes (2):
- CAPZA1 (capping actin protein of muscle Z-line subunit alpha 1)
- CAPZB (capping actin protein of muscle Z-line subunit beta)

Gene list: CAPZA2
capping protein (actin filament) muscle Z-line, alpha 2. The protein encoded by this gene is a member of the F-actin capping protein alpha subunit family. It is the alpha subunit of the barbed-end actin binding protein Cap Z. By capping the barbed end of actin filaments, Cap Z regulates the growth of the actin filaments at the barbed end. [provided by RefSeq, Jul 2008] (NCBI Entrez Gene Database, 830)
Link: http://www.ncbi.nlm.nih.gov/gene/830
